# Tm9sf4

Organism: Mus musculus
Source: miEAA, miRTarBase mature

microRNAs (3):
mmu-miR-129-5p, mmu-miR-324-3p, mmu-miR-694
